GO term: prostate gland stromal morphogenesis
Species: Canis lupus familiaris
Database: Gene Ontology annotations
Description: The process in which the prostate gland stroma is generated and organized. The prostate gland stroma is made up of the mesenchymal or fibroblast cells of the prostate gland.
Identifier: GO:0060741
Parent terms: is a developmental process involved in reproduction; is a anatomical structure morphogenesis; part of prostate gland morphogenesis; part of connective tissue development
Aspect: biological process
Evidence codes: IEA electronic annotation

Genes annotated directly (1):
- CRIP1 (cysteine rich protein 1): involved in, IEA
